Synaptic term: neurotransmitter catabolic process
Species: Homo sapiens
Database: SynGO
GO term: GO:0042135

Annotated genes (2):
- ACHE (acetylcholinesterase (Yt blood group)): PMID 26820598 (intacttissue, enzymeassay, none)
- COMT (catechol-O-methyltransferase): PMID 20626558 (intacttissue, voltammetry, knockout)
